# multiple mitochondrial dysfunctions syndrome 7

Organism: Homo sapiens
Source: Alliance of Genome Resources disease annotations
Evidence codes: IAGP association of genotype and phenotype

A multiple mitochondrial dysfunctions syndrome characterized by a clinical spectrum ranging from neonatal fatal glycine encephalopathy to an attenuated phenotype of developmental delay, behavioral problems, limited epilepsy, and variable movement problems that has material basis in homozygous or compound heterozygous mutation in the GCSH gene on chromosome 16q23.

Associated genes (1):
- GCSH (glycine cleavage system protein H): implicated, IAGP

Identifier: DOID:0070733
Synonyms: GCSH-related condition; MMDS7
Parent terms: is a autosomal recessive disease; is a multiple mitochondrial dysfunctions syndrome
